Organism: Rattus norvegicus
Source: Rat Genome Database disease ontology annotations
Evidence codes: ISO sequence orthology; ISS sequence or structural similarity

Genes annotated directly (4):
- Ranbp2 (RAN binding protein 2): ISO from ClinVar PMID:19118815
- Il1rl1 (interleukin 1 receptor-like 1): ISO PMID:26518437 | treatment, ISO PMID:26518437
- Il33 (interleukin 33): ISO PMID:26518437
- Prf1 (perforin 1): ISO from CTD; ISO from OMIM; ISO from ClinVar PMID:10583959; 2 more

Disease: familial hemophagocytic lymphohistiocytosis 2
A hemophagocytic lymphohistiocytosis that has material basis in an autosomal recessive mutation of the PRF1 gene on chromosome 10q22.1.
Identifier: DOID:0110922
Synonyms: FHL2; HLH2; HPLH2
Parent terms: is a autosomal recessive disease; is a Familial Hemophagocytic Lymphohistiocytoses
